Phenotype: increased memory T cell number
Species: Mus musculus
Database: Mouse Genome Informatics, Mammalian Phenotype annotations of single-gene genotypes
Description: increase in the number of distinctly differentiated long-lived T cells that have the phenotype CD45RO-positive and CD127-positive
Identifier: MP:0008049
Synonyms: increased memory T lymphocyte number; increased memory T-cell number; increased memory T-lymphocyte number
Parent terms: is a increased T cell number; is a abnormal memory T cell number
Child terms with annotated genes: increased CD4-positive, alpha-beta memory T cell number (58); increased CD8-positive, alpha-beta memory T cell number (84)

Genes whose perturbation gives this phenotype (32):
- Ccl21a (C-C motif chemokine ligand 21 (serine)): plt/plt PMID:9531599
- Cdkn1a (cyclin dependent kinase inhibitor 1A): Cdkn1a<tm1Tyj>/Cdkn1a<tm1Tyj> PMID:10655105
- Def6 (differentially expressed in FDCP 6): Def6<Gt(OST307148)Lex>/Def6<Gt(OST307148)Lex> PMID:16470246
- E2f2 (E2F transcription factor 2): E2f2<tm1Zubi>/E2f2<tm1Zubi> PMID:11754817
- Fbxo7 (F-box protein 7): Fbxo7<tm1a(EUCOMM)Wtsi>/Fbxo7<tm1a(EUCOMM)Wtsi> PMID:30840666
- Grap2 (GRB2-related adaptor protein 2): Grap2<tm1Eac>/Grap2<tm1Eac> PMID:15265900
- Grk6 (G protein-coupled receptor kinase 6): Grk6<tm1.1Mca>/Grk6<tm1.1Mca> PMID:23443560
- Il20rb (interleukin 20 receptor beta): Il20rb<tm1Uwe>/Il20rb<tm1Uwe> PMID:19124723
- Il2ra (interleukin 2 receptor, alpha chain): Il2ra<tm1Dw>/Il2ra<tm1Dw> PMID:7584142
- Irf2 (interferon regulatory factor 2): Irf2<tm1Mak>/Irf2<tm1Mak> PMID:11114377
- Itk (IL2 inducible T cell kinase): Itk<tm1Ljb>/Itk<tm1Ljb> PMID:16860759
- Lat (linker for activation of T cells): Lat<tm1.1Mal>/Lat<tm1.1Mal> PMID:12065839
- Lat2 (linker for activation of T cells family, member 2): Lat2<tm3.1Wz>/Lat2<tm3.1Wz> PMID:22308309
- Man2a1 (mannosidase 2, alpha 1): Man2a1<tm1Jxm>/Man2a1<tm1Jxm> PMID:11158608
- Nfil3 (nuclear factor, interleukin 3, regulated): Nfil3<tm1.1Brad>/Nfil3<tm1.1Brad> PMID:19749763
- Nfkbia (nuclear factor of kappa light polypeptide gene enhancer in B cells inhibitor, alpha): Nfkbia<tm1.1Pjc>/Nfkbia<tm1.1Pjc> PMID:20696914
- Nfkbib (nuclear factor of kappa light polypeptide gene enhancer in B cells inhibitor, beta): Nfkbib<tm1.2Rsch>/Nfkbib<tm1.2Rsch> PMID:20975042
- Nudcd3 (NudC domain containing 3): Nudcd3<em1(IMPC)Wtsi>/Nudcd3<em1(IMPC)Wtsi> PMID:38787962
- Prkch (protein kinase C, eta): Prkch<tm1.2Gasc>/Prkch<tm1.2Gasc> PMID:22155788
- Ptpn22 (protein tyrosine phosphatase, non-receptor type 22 (lymphoid)): Ptpn22<tm2Achn>/Ptpn22<tm2Achn> PMID:19299707
- Ptprc (protein tyrosine phosphatase receptor type C): Ptprc<tm1Weis>/Ptprc<tm1Weis> PMID:19299707
- Rassf5 (Ras association (RalGDS/AF-6) domain family member 5): Rassf5<tm1Kina>/Rassf5<tm1Kina> PMID:21194982
- Rigi (RNA sensor RIG-I): Rigi<tm1Zgwg>/Rigi<tm1Zgwg> PMID:17893708
- Stk17b (serine/threonine kinase 17b (apoptosis-inducing)): Stk17b<tm1Hed>/Stk17b<tm1Hed> PMID:15589167
- Tespa1 (thymocyte expressed, positive selection associated 1): Tespa1<tm1Smoc>/Tespa1<tm1Smoc> PMID:22561606
- Themis (thymocyte selection associated): Themis<tm1Lov>/Themis<tm1Lov> PMID:19597498; Themis<tm1Hasu>/Themis<tm1Hasu> PMID:19805304
- Tnfsf12 (tumor necrosis factor (ligand) superfamily, member 12): Tnfsf12<tm1Ash>/Tnfsf12<tm1Ash> PMID:16325585
- Tnfsf13 (tumor necrosis factor (ligand) superfamily, member 13): Tnfsf13<tm1Geha>/Tnfsf13<tm1Geha> PMID:14988498
- Tpp2 (tripeptidyl peptidase II): Tpp2<tm1.1Gnie>/Tpp2<tm1.1Gnie> PMID:25414442
- Unc93b1 (unc-93 homolog B1, TLR signaling regulator): Unc93b1<tm1.1Kmiy>/Unc93b1<tm1.1Kmiy> PMID:21683627
- Zap70 (zeta-chain (TCR) associated protein kinase): Zap70<m1Saka>/Zap70<m1Saka> PMID:19841086; Zap70<tm2.1Weis>/Zap70<tm2.1Weis> PMID:19841086
- Zc3h12a (zinc finger CCCH type containing 12A): Zc3h12a<tm1Aki>/Zc3h12a<tm1Aki> PMID:19322177

Further genes annotated to more specific terms (92):
Apbb1ip, Arhgef1, Arpc1b, Atm, Bach2, Bcl3, Bud13, Casp8, Cd22, Cd38, Cd3e, Cd8b1, Cimap2, Cog6, Cpm, Ctla4, Ctsl, Cxcr2, Dcaf15, Dcaf5, Dck, Dclre1c, Diaph1, Dicer1, Dnajc3,
Dock2, Dock8, Dph6, Duoxa2, Dusp5, Elmo1, Fas, Fgl1, Gk5, Hbs1l, Ighg2c, Ikzf1, Il2rb, Inpp5d, Itgb2, Jak3, Klk10, Krt1, Lair1, Lepr, Lig4, Lmbr1l, Ncf2, Nckap1l, Nfkb1,
Nlrp1a, Nub1, Nup210, Nxn, Pank2, Parp1, Pax5, Pepd, Pi4ka, Pik3r1, Plcg2, Pnp, Ppp3cb, Prkdc, Psmb11, Ptpn6, Rac2, Rag1, Rasgrp1, Rel, Rorc, Snrnp40, Spred1, Stat1, Stk4,
Syk, Tap2, Tbx21, Tcf12, Tg, Tlr7, Tmprss6, Tnf, Tnfrsf1a, Tnfrsf9, Tnk2, Trp53bp1, Ube3c, Vav1, Xrcc5, Zbtb1, Zc3h12c
